Organism: Homo sapiens
Source: miEAA, TransmiR Transcription factors precursor

microRNAs (1):
- hsa-mir-29a

microRNA set: PDGF-B
